# boc

Organism: Homo sapiens
Source: Harmonizome dataset GeneRIF Biological Term Annotations
Set type: biological term
Association: gene-biological term associations from literature-supported statements describing functions of genes
Measurement: association by literature curation

BOC cell adhesion associated, oncogene regulated. The protein encoded by this gene is a member of the immunoglobulin/fibronectin type III repeat family. It is a component of a cell-surface receptor complex that mediates cell-cell interactions between muscle precursor cells, and promotes myogenic differentiation. Alternative splicing results in multiple transcript variants encoding different isoforms. [provided by RefSeq, Sep 2014] (NCBI Entrez Gene Database, 91653)

Genes (2):
CDON BOC
